# GO0006642 triglyceride mobilization

Organism: Homo sapiens
Source: miEAA, miRWalk GO mature

microRNAs (23):
- hsa-let-7c-5p
- hsa-miR-124-3p
- hsa-miR-128-3p
- hsa-miR-132-3p
- hsa-miR-138-5p
- hsa-miR-17-5p
- hsa-miR-181a-5p
- hsa-miR-181b-5p
- hsa-miR-181c-5p
- hsa-miR-192-5p
- hsa-miR-199a-5p
- hsa-miR-215-5p
- hsa-miR-216a-5p
- hsa-miR-217-5p
- hsa-miR-331-3p
- hsa-miR-335-5p
- hsa-miR-34a-5p
- hsa-miR-449a
- hsa-miR-449b-5p
- hsa-miR-590-3p
- hsa-miR-615-3p
- hsa-miR-9-5p
- hsa-miR-92a-3p
